Phenotype: increased cellular potassium level
Species: Schizosaccharomyces pombe
Database: PomBase single-locus phenotype annotations
Description: A cell phenotype observed in the vegetative growth phase of the life cycle in which the amount of potassium measured in a cell (total or free) is higher than normal.
Identifier: FYPO:0008346
Parent terms: is a increased level of substance in cell during vegetative growth

Genes whose perturbation gives this phenotype (1):
- cfr1 (CHS5-like protein Cfr1): cfr1delta (deletion, cell growth assay) PMID:34349749
